Relations of Homo sapiens FMO1 in MSigDB transcription factor motif sets, through Pathway Commons

FMO1 has its expression controlled by GATA1; GATA3; GATA6; NR3C1.